Erythroid hyperplasia
Homo sapiens, DisGeNET, all sources

UMLS: C0014800
Class: Disease or Syndrome

Score 0.1 to 0.3 (6):
ERBB3, KLF1, GLRX5, PUS1, CDIN1, CDAN1

Score below 0.1, mostly text-mined (16):
- EPO (erythropoietin)
- ERVW-1 (endogenous retrovirus group W member 1, envelope)
- ERVK-6 (endogenous retrovirus group K member 6, envelope)
- ERVK-20 (endogenous retrovirus group K member 20)
- ENTPD1 (ectonucleoside triphosphate diphosphohydrolase 1)
- KIF23 (kinesin family member 23)
- GH1 (growth hormone 1)
- HBA1 (hemoglobin subunit alpha 1)
- HBA2 (hemoglobin subunit alpha 2)
- IGF1 (insulin like growth factor 1)
- JAK2 (Janus kinase 2)
- PGF (placental growth factor)
- TFR2 (transferrin receptor 2)
- CD177 (CD177 molecule)
- HAMP (hepcidin antimicrobial peptide)
- ERFE (erythroferrone)
